# Breast HCC-1937 BTO:0003323 HCC1937 R2-1

Organism: Homo sapiens
Source: Enrichr library ProteomicsDB 2020
Set type: proteins with high abundance in a cell line or tissue by mass spectrometry
Resource: https://www.proteomicsdb.org/

Genes (441):
A2M, ABAT, ABCC5, ABHD14B, ABHD4, ABRACL, ACADVL, ACAT2, ACOT7, ADAT1, ADCK1, ADCK5, ADI1, ADISSP, AGFG1, AHDC1, AIMP1, AK1, ALG6, ALKBH7, AMDHD2, AMZ2, ANPEP, AP1M2, AP1S1,
AP3M2, AP4E1, AP4M1, AP4S1, AP5M1, APOA1, APPBP2, ARF1, ARF6, ARFGEF3, ARHGAP29, ARHGAP39, ASNS, ASS1, ATL3, ATP1A1, ATP6AP1, ATP6V0C, ATP9A, AURKA, B4GALT1, B4GALT4, BAG6, BARD1, BCAR3,
BCOR, BID, BTF3, C6orf132, CA12, CADM4, CALML5, CARHSP1, CASP14, CASZ1, CBFA2T2, CDC42EP1, CDC42SE2, CDK18, CDS1, CEP164, CERS2, CHKA, CLDN7, CLN3, CLNS1A, CLTC, COG1, COMMD5, COPE,
COPS6, COQ6, COX11, COXFA4L3, CRADD, CRKL, CRTC2, CSNK2B, CSPP1, CSTB, DDX6, DGAT1, DHPS, DLG1, DMD, DNAH10, DNPEP, DOCK6, DOLPP1, DOP1B, DTD2, DTWD1, DYNLRB1, DYNLT1, EBAG9,
ECHS1, EDC4, EEF1A2, EEF1B2, EEF1D, EEF1G, EIF3B, EIF3F, EIF3M, EIF6, ELAPOR1, ELF3, ELOVL7, EMC8, EPB41L1, EPC1, EPHA1, EPPK1, ESPN, EVI5, EXOSC4, F3, FAAP100, FADD, FAIM,
FAU, FBLN1, FBP1, FBP2, FBXO11, FCER1G, FEZ2, FKBP4, FOXA1, G3BP1, GAA, GALNT3, GALNT6, GET3, GFRA1, GFUS, GINS4, GIPC1, GLB1, GLRX2, GNB1L, GNPNAT1, GORASP1, GRHL2, GSDMD,
GSTM3, GSTZ1, GTF2IRD1, GTPBP6, GYG1, HACL2, HEATR6, HID1, HIKESHI, HJURP, HMOX2, HPRT1, HPS3, HSCB, HSP90AB2P, HSP90AB4P, HSPB8, IDNK, IGSF3, IL1RAP, IMPDH2, INPP4B, IRAK1, ISCA1, ISOC1,
ITGA3, ITGB8, ITIH2, KAT2A, KATNAL2, KDM4A, KDM6A, KLHDC2, KLK6, KRT13, KRT15, KRT16, KRT18, KRT4, KRT79, KRTCAP2, L2HGDH, LAMA3, LARP6, LATS1, LCN2, LIAS, LLPH, LMAN2, LMAN2L,
LMTK2, LPCAT3, LPIN3, LRRC8E, LUM, LXN, LYPLAL1, LYST, MAL2, MAN1B1, MANSC1, MAPK13, MAPT, MAZ, MCCC2, MCTS1, ME1, MED11, MED30, MED9, MGMT, MLX, MLXIP, MLYCD, MMGT1,
MMS19, MOB1A, MOV10, MRPS18C, MSRB2, MTRR, MYG1, MYO5C, NAA38, NAGLU, NAXD, NAXE, NDEL1, NFIX, NIPA1, NIPSNAP3A, NMD3, NOCT, NOTCH2, NOTCH3, NPEPL1, NPEPPS, NRBP1, NRP1, NUDCD1,
NUDT5, OASL, OAT, ODR4, OLA1, OPLAH, OSTC, P4HTM, PACSIN1, PAK4, PCBD2, PCBP1, PCGF3, PCK2, PDP1, PDXK, PEBP1, PFDN5, PHF12, PHF21A, PHKA1, PHLDA3, PIGS, PIN4, PISD,
PLXNA1, PLXNA2, PNP, POFUT1, POLI, POSTN, PPP1R13B, PPP1R37, PPP2R1A, PRKCI, PRKRA, PRMT1, PRMT6, PROM2, PRPS2, PRPSAP1, PRPSAP2, PRRC1, PSAT1, PSMA2, PSMA4, PSMA5, PSMA6, PSMB1, PSMB3,
PSMB5, PSMC1, PSMC5, PSMD5, PSMD6, PTGES3, PTGR1, PTOV1, PTPA, PTPRF, PTPRK, PURA, PVR, PYCARD, PYCR3, PYGM, PZP, QTRT1, RAB2A, RAC1, RALB, RARS1, RBM38, RDH10, RER1,
REST, RGL2, RHOC, RHPN2, ROS1, RPL10A, RPL21, RPL22, RPL23, RPL32, RPL5, RPLP0, RPN2, RPS16, RPS24, RPS3, RTN3, SDF2, SDSL, SEMA3C, SENP6, SERPINA7, SERPINB7, SERPINC1, SERPIND1,
SERPINF1, SERPINF2, SEZ6L2, SH2D3A, SH3GLB2, SIK2, SIRT5, SIX4, SKIC8, SLC23A2, SLC31A1, SLC35E1, SLC3A2, SMAD5, SMG5, SNX14, SNX15, SNX33, SPTBN2, SQLE, SQSTM1, SREBF2, ST3GAL1, STAP2, STARD13,
STC2, STK11IP, STX5, SULT2B1, SURF2, SURF4, TACSTD2, TAX1BP3, TBC1D2, TBC1D25, TBC1D9B, TBX3, TECR, TFRC, THADA, TIMM13, TIMM22, TIMP3, TJP3, TLR7, TM9SF1, TM9SF2, TMED2, TMED7, TMEM132A,
TMEM70, TMPPE, TNRC18, TNRC6C, TOR1B, TOR2A, TPBG, TPCN1, TPD52L1, TPD52L2, TRERF1, TRIP13, TRMT112, TRMU, TSPYL2, TTC21B, TTPAL, TUBA1C, TXNRD1, UBE2K, UBE4A, UBOX5, UBQLN4, UFM1, UFSP2,
UQCRQ, USP38, USP40, UXS1, VAMP3, WLS, WWOX, XPOT, XXYLT1, YIPF3, YTHDF1, YWHAB, ZBTB2, ZDHHC13, ZFTRAF1, ZNF48
